microRNA set: UUCUCCU
Species: Gallus gallus
Database: miEAA, miRBase Seed family mature

microRNAs (1):
- gga-miR-1596-5p
